# Lung Neoplasms

Organism: Homo sapiens
Source: miEAA, MNDR precursor

microRNAs (12):
hsa-mir-1184-1, hsa-mir-124-2, hsa-mir-124-3, hsa-mir-151a, hsa-mir-1972-1, hsa-mir-203a, hsa-mir-371a, hsa-mir-451a, hsa-mir-486-1, hsa-mir-509-1, hsa-mir-663a, hsa-mir-664a
